# HOXC11 (homeobox C11)

Organism: Homo sapiens
Source: ChEA3 tissue library, osteoblast
Content: genes co-expressed with the factor in samples of this tissue

Co-expressed genes (300):
PSG4, PSG9, RSPO4, CNN2P1, ISL1, AC018738.2, TBX2, TERT, SSTR1, TBX3, SUCLA2P1, PCDH8, PSG10P, LYPD3, CTD-2545G14.7, ATP5F1EP2, RPL3P2, CTA-351J1.1, PSG11, RP11-169K16.8, PSG7, CTD-2410N18.5, GATA2, RP11-461G12.2, STK24P1,
SERPINH1P1, GLRXP3, RP11-134F2.7, RP11-831H9.11, RPL39P5, HOXD12, RP11-805F19.4, GPX1P2, PSG3, HSP90AA6P, EEF1A1P1, RPS15P5, ZDHHC23, TRHDE, FAM167A, RP11-64K7.1, ACKR4, APBB1IP, ZNF536, TBX5, SNRPEP2, RPSAP53, PTPRN2, MRPS36P1, MTCO1P2,
GOT2P3, EEF1A1P10, SNX19P2, PHF5AP1, EIF4BP2, RP11-46D6.4, DMRT2, TBX4, COL7A1, AC009065.1, AC016739.2, CHRM2, HLA-H, CLEC11A, LGMNP1, CCDC71L, DNAJA1P2, NACA3P, SHOX, EIF2S2P4, RP11-815N9.2, TOR4A, OLFM4, EEF1GP1, DKK1,
PSG6, SALL1, PRKG2, PSG8, EEF1A1P19, EEF1A1P36, ARID3A, RGL3, OSBPL5, RP3-509I19.1, RPL26P3, ALDH3B1, RPS3AP39, MAGEC2, HNRNPA1P69, NOP56P1, RP11-159J3.1, HOXC13, PRLR, RP11-371A22.1, IRX2-DT, HOMER3, RPSAP63, PGM5P4, IL4I1,
RPS16P8, AC002069.5, EEF1A1P4, IL17RA, CTD-2054N24.1, MTND4P12, CIDEB, UNC93B2, CPXM2, HOXD13, TMED10P2, F10, FOXF1, SHOX2, ID1, TPBG, CTC-232H10.1, YBX1P6, PRDM8, GOT2P2, RP11-302M6.4, UCN2, HELZ2, MSMP, RP11-983G14.3,
TCIM, RP11-345J13.1, ZC3H4, XXBAC-BPG246D15.9, OGFR, CNN2P4, AC069368.3, CAPN15, MEIS1, TMEM252, RP13-88F20.1, RAB4B-EGLN2, SLC16A5, PSG1, SUPT16HP1, DLL4, FOXF2, RP11-107F6.4, EEF1A1P17, RP3-337H4.6, MT1B, TMA16P1, NRBF2P1, RPS8P10, SNRPGP2,
UNC93B6, NPM1P40, RP11-158N24.1, TNFSF13B, LLFOS-48D6.2, EIF4A1P4, RP11-78F17.3, SINHCAFP3, CTD-2576F9.1, GJD3, ZBTB7A, SIRPAP1, OR1A2, ACVRL1, LTO1, RPL36A-HNRNPH2, RCC2P5, SLX1B, PSG5, GPR150, TRNP1, EEF1A1P38, TLNRD1, RP11-324J13.1, FAM162B,
AL021546.6, DOCK2, SST, RAD51L3-RFFL, RASD2, SHROOM3, LDHAP3, BATF2, CH17-478G19.2, PITX1, SFRP1, TFAP2A, TWIST2, HIC1, RP11-77K12.1, DUX4L34, MRI1, RP11-325O24.5, GRTP1, ISL2, FTH1P3, CH17-12M21.1, CSF3, OAF, RPS2P35,
CTD-2666L21.3, PTBP1P, METRN, AC002310.13, TFPI2, AC104534.3, RPL17P22, RP11-333A23.2, EPOR, SOCS1, LA16C-3G11.7, KRT19P1, GAPDHP40, HLA-C, EEF1A1P14, TCIRG1, TNFSF12, RP11-564A8.4, AKR1B1P7, GPR153, FAM86B1, TAPBP, IRF2BPL, IRX1, PARP4P2,
RPL12P26, TPT1P9, RPL23AP97, IGFBP6, CPXCR1, HMGB1P42, CAMK2N1, TRAT1, SAFB2, LINC02572, RP11-79P5.10, KRT8P18, SHROOM1, WASH7P, ADCY3, ANKRD19P, CEBPB, RP11-195C7.2, MAB21L1, NAALADL1, HS3ST3A1, AC007919.18, CPSF1, LCE2A, RP11-439L8.2,
MASP1, FYB1, AC022182.2, CRTC1, RP11-288E14.2, CFAP126, HNRNPA1P32, NYNRIN, RPL19P20, ACTBP8, MT1M, CTD-2073O6.1, RPL3P7, CTD-2140B24.4, RAB3D, RPL15P20, ECE1, TNFRSF11B, NPM1P23, MT1X, HOXD10, RP11-170M17.2, S1PR3, STRA6, CNNM1,
RP4-595K12.1, SLC25A5P1, PCDH8P1, TMEM259, GRIN2D, HNRNPA1P26, MGAT1, FRMD3, XPC, CCDC74B, HSPA9P1, RP11-231C18.3, F7, ADCK5, KLHL17, STAMBPL1, ATP6V0CP3, FBXL12, HNRNPA1P38, SERINC2, RP11-1035H13.3, ZNF710, ABHD17A, RP11-45H22.1, REN
